PMC3423122 F10
Homo sapiens, Enrichr library PFOCR Pathways 2023

Study: PMC3423122
Set type: genes read from a pathway figure of a published paper
Resource: https://pfocr.wikipathways.org/

Genes (9):
- B4GALT1 (beta-1,4-galactosyltransferase 1)
- B4GALT3 (beta-1,4-galactosyltransferase 3)
- GALE (UDP-galactose-4-epimerase)
- GALT (galactose-1-phosphate uridylyltransferase)
- HK1 (hexokinase 1)
- LALBA (lactalbumin alpha)
- PGM1 (phosphoglucomutase 1)
- SLC35A2 (solute carrier family 35 member A2)
- UGP2 (UDP-glucose pyrophosphorylase 2)
